CRYAA
Homo sapiens, miEAA, miRTarBase mature

microRNAs (2):
- hsa-miR-34a-5p
- hsa-miR-26b-5p
